Organism: Danio rerio
Source: FishEnrichr library GO Biological Process GeneRIF
Set type: genes linked to the term through PubMed papers that mention both

Genes (20):
- cdh6 (cadherin 6)
- cdh7a (cadherin 7a)
- dlx5a (distal-less homeobox 5a)
- dlx6a (distal-less homeobox 6a)
- efnb2a (ephrin B2a)
- epha4a (eph receptor A4a)
- fgf3 (fibroblast growth factor 3)
- fgf8a (fibroblast growth factor 8a)
- foxd3 (forkhead box D3)
- gli2b (GLI family zinc finger 2b)
- hoxb1b (homeobox B1b)
- nectin1a (nectin cell adhesion molecule 1a)
- nectin1b (nectin cell adhesion molecule 1b)
- notch1a (notch receptor 1a)
- numb (NUMB endocytic adaptor protein)
- pard3ab (par-3 family cell polarity regulator alpha, b)
- pcdh19 (protocadherin 19)
- scrib (scribble planar cell polarity protein)
- shha (sonic hedgehog signaling molecule a)
- stmn4 (stathmin-like 4)

Set: neural keel formation (GO:0014025)
